HOXB-AS2
Homo sapiens, Enrichr library lncHUB lncRNA Co-Expression

Set type: genes whose expression correlates most with the named gene across public RNA-seq samples
Resource: https://amp.pharm.mssm.edu/lnchub/

Genes (100):
- ADGRE2 (adhesion G protein-coupled receptor E2)
- ANKRD36 (ankyrin repeat domain 36)
- ANKRD36B (ankyrin repeat domain 36B)
- ANKRD61 (ankyrin repeat domain 61)
- ARID1B (AT-rich interaction domain 1B)
- ARID2 (AT-rich interaction domain 2)
- ARL17A (ARF like GTPase 17A)
- ARL17B (ARF like GTPase 17B)
- ARRDC5 (arrestin domain containing 5)
- ATG16L2 (autophagy related 16 like 2)
- ATP8B4 (ATPase phospholipid transporting 8B4 (putative))
- BAHCC1 (BAH domain and coiled-coil containing 1)
- BTBD18 (BTB domain containing 18)
- C11orf21 (chromosome 11 open reading frame 21)
- C16orf54 (chromosome 16 open reading frame 54)
- C3orf80 (chromosome 3 open reading frame 80)
- CARD8 (caspase recruitment domain family member 8)
- CCDC200 (coiled-coil domain containing 200)
- DDX17 (DEAD-box helicase 17)
- DMXL2 (Dmx like 2)
- DOCK8 (dedicator of cytokinesis 8)
- DYTN (dystrotelin)
- EBLN2 (endogenous Bornavirus like nucleoprotein 2)
- ETDC (embryonic testis differentiation homolog C)
- FAM186B (family with sequence similarity 186 member B)
- FLT3 (fms related receptor tyrosine kinase 3)
- GAPT (GRB2 binding adaptor protein, transmembrane)
- GCNT7 (glucosaminyl (N-acetyl) transferase family member 7)
- GOLGA8H (golgin A8 family member H)
- GOLGA8K (golgin A8 family member K)
- GOLGA8N (golgin A8 family member N)
- GOLGA8O (golgin A8 family member O)
- GOLGA8Q (golgin A8 family member Q)
- GOLGA8R (golgin A8 family member R)
- GOLGA8T (golgin A8 family member T)
- HACD4 (3-hydroxyacyl-CoA dehydratase 4)
- HELB (DNA helicase B)
- HNRNPH1 (heterogeneous nuclear ribonucleoprotein H1)
- HOXA6 (homeobox A6)
- HOXB3 (homeobox B3)
- HOXB4 (homeobox B4)
- HSH2D (hematopoietic SH2 domain containing)
- IGSF10 (immunoglobulin superfamily member 10)
- INO80D (INO80 complex subunit D)
- KANSL1 (KAT8 regulatory NSL complex subunit 1)
- KMT2D (lysine methyltransferase 2D)
- LRRC37A (leucine rich repeat containing 37A)
- LRRC37A2 (leucine rich repeat containing 37 member A2)
- MGA (MAX dimerization protein MGA)
- MPHOSPH9 (M-phase phosphoprotein 9)
- MYB (MYB proto-oncogene, transcription factor)
- NFE2 (nuclear factor, erythroid 2)
- NKTR (natural killer cell triggering receptor)
- NPIPB5 (nuclear pore complex interacting protein family member B5)
- NPIPB8 (nuclear pore complex interacting protein family member B8)
- NPIPB9 (nuclear pore complex interacting protein family member B9)
- NUTM2G (NUT family member 2G)
- OCLM
- OGT (O-linked N-acetylglucosamine (GlcNAc) transferase)
- PAN3 (poly(A) specific ribonuclease subunit PAN3)
- PLCB2 (phospholipase C beta 2)
- PLEK (pleckstrin)
- PRDM2 (PR/SET domain 2)
- RC3H1 (ring finger and CCCH-type domains 1)
- RGL4 (ral guanine nucleotide dissociation stimulator like 4)
- RNF24 (ring finger protein 24)
- RPAP2 (RNA polymerase II associated protein 2)
- RUNX1 (RUNX family transcription factor 1)
- SMG1 (SMG1 nonsense mediated mRNA decay associated PI3K related kinase)
- SPDYE1 (speedy/RINGO cell cycle regulator family member E1)
- SPDYE16 (speedy/RINGO cell cycle regulator family member E16)
- SPDYE2 (speedy/RINGO cell cycle regulator family member E2)
- SPDYE21 (speedy/RINGO cell cycle regulator family member E21)
- SPDYE2B (speedy/RINGO cell cycle regulator family member E2B)
- SPDYE5 (speedy/RINGO cell cycle regulator family member E5)
- SPDYE6 (speedy/RINGO cell cycle regulator family member E6)
- SPDYE8 (speedy/RINGO cell cycle regulator family member E8)
- SPDYE9 (speedy/RINGO cell cycle regulator family member E9)
- SPN (sialophorin)
- SPNS3 (SPNS lysolipid transporter 3, sphingosine-1-phosphate (putative))
- TARBP1 (tRNA guanosine 2 -O-methyltransferase TARBP1)
- TAS2R41 (taste 2 receptor member 41)
- TAS2R60 (taste 2 receptor member 60)
- TEC (tec protein tyrosine kinase)
- TET2 (tet methylcytosine dioxygenase 2)
- TEX52 (testis expressed 52)
- TMPPE (transmembrane protein with metallophosphoesterase domain)
- TNRC6B (trinucleotide repeat containing adaptor 6B)
- TRIM66 (tripartite motif containing 66)
- TSPAN32 (tetraspanin 32)
- TSSK4 (testis specific serine kinase 4)
- TXK (TXK tyrosine kinase)
- USP15 (ubiquitin specific peptidase 15)
- ZNF169 (zinc finger protein 169)
- ZNF445 (zinc finger protein 445)
- ZNF609 (zinc finger protein 609)
- ZNF70 (zinc finger protein 70)
- ZNF808 (zinc finger protein 808)
- ZNF81 (zinc finger protein 81)
- ZNF852 (zinc finger protein 852)
